TROPICAL CALCIFIC PANCREATITIS
Homo sapiens, DisGeNET, all sources

UMLS: C1842402
Class: Disease or Syndrome

Score 0.3 or more (2):
SPINK1, CTRC

Score below 0.1, mostly text-mined (22):
CTSB, BMP2, PAEP, ALPP, ATHS, BGLAP, RUNX2, CFTR, CPA1, ACE, PRSS1, PRSS2, SLPI, TCF7L2, CCL27, ATRNL1, PDLIM3, NIN, NAT10, ASRGL1, CRISPLD2, IFNL3
